microRNA set: NLGN2
Species: Homo sapiens
Database: miEAA, miRTarBase mature

microRNAs (62):
- hsa-miR-1249-5p
- hsa-miR-129-1-3p
- hsa-miR-129-2-3p
- hsa-miR-132-5p
- hsa-miR-149-3p
- hsa-miR-15b-3p
- hsa-miR-2681-3p
- hsa-miR-3150b-3p
- hsa-miR-3154
- hsa-miR-3179
- hsa-miR-3180-5p
- hsa-miR-3689d
- hsa-miR-378a-3p
- hsa-miR-382-3p
- hsa-miR-3913-3p
- hsa-miR-4434
- hsa-miR-4510
- hsa-miR-4516
- hsa-miR-4685-5p
- hsa-miR-4688
- hsa-miR-4689
- hsa-miR-4710
- hsa-miR-4716-3p
- hsa-miR-4723-5p
- hsa-miR-4728-5p
- hsa-miR-4784
- hsa-miR-5187-3p
- hsa-miR-5189-5p
- hsa-miR-520a-5p
- hsa-miR-525-5p
- hsa-miR-5698
- hsa-miR-5703
- hsa-miR-6127
- hsa-miR-6129
- hsa-miR-6130
- hsa-miR-6133
- hsa-miR-6134
- hsa-miR-615-5p
- hsa-miR-627-3p
- hsa-miR-6731-5p
- hsa-miR-6743-5p
- hsa-miR-6760-5p
- hsa-miR-6770-5p
- hsa-miR-6785-5p
- hsa-miR-6794-5p
- hsa-miR-6797-5p
- hsa-miR-6798-5p
- hsa-miR-6825-5p
- hsa-miR-6837-5p
- hsa-miR-6851-5p
- hsa-miR-6858-5p
- hsa-miR-6870-5p
- hsa-miR-6883-5p
- hsa-miR-6886-3p
- hsa-miR-6890-5p
- hsa-miR-7106-5p
- hsa-miR-7111-5p
- hsa-miR-7113-5p
- hsa-miR-765
- hsa-miR-7704
- hsa-miR-7855-5p
- hsa-miR-8085
